# new mitotic spindle pole body

Organism: Saccharomyces cerevisiae S288C
Source: Gene Ontology annotations
Aspect: cellular component
Evidence codes: IDA direct assay

The spindle pole body that is formed by spindle pole body duplication, and to which proteins involved in mitotic exit signaling (for example, the septation initiation network in fission yeast) localize.

Genes annotated directly (1):
- CDC14 (phosphoprotein phosphatase CDC14): located in, IDA (existence starts and ends during mitotic telophase) PMID:36259662; IDA (existence starts and ends during G1 phase) PMID:36259662

Identifier: GO:0071958
Synonyms: new SPB
Parent terms: is a mitotic spindle pole body
